Kinase: AKT1 (AKT serine/threonine kinase 1)
Organism: Homo sapiens
Source: PTMsigDB
Category: kinase substrate sites from in vitro kinase-to-phosphosite screens

Substrates and sites (65):
- ACOT1 (acyl-CoA thioesterase 1): T56
- AKT1 (AKT serine/threonine kinase 1): T246; T250
- AKT2 (AKT serine/threonine kinase 2): T309; T313
- AKT3 (AKT serine/threonine kinase 3): T309
- ALDOA (aldolase, fructose-bisphosphate A): T52
- APC (APC regulator of Wnt signaling pathway): S1760
- ARFGAP3 (ARF GTPase activating protein 3): S323
- ARHGEF10 (Rho guanine nucleotide exchange factor 10): S1222
- ARHGEF12 (Rho guanine nucleotide exchange factor 12): S1269
- ARID1A (AT-rich interaction domain 1A): S1182
- ARK2N (arkadia (RNF111) N-terminal like PKA signaling regulator 2N): S66
- ARPC1B (actin related protein 2/3 complex subunit 1B): S328
- CAPN2 (calpain 2): T464
- CEP170 (centrosomal protein 170): S881
- CHERP (calcium homeostasis endoplasmic reticulum protein): S904
- CHMP7 (charged multivesicular body protein 7): T408
- COPE (coat protein complex I subunit epsilon): S99
- DIDO1 (death inducer-obliterator 1): S1456
- DUS3L (dihydrouridine synthase 3 like): T240
- FKBP15 (FKBP prolyl isomerase family member 15): S1152
- GTF2F1 (general transcription factor IIF subunit 1): T156
- GTF3C1 (general transcription factor IIIC subunit 1): S1865
- IRF2BP2 (interferon regulatory factor 2 binding protein 2): S455; S457
- ITSN1 (intersectin 1): S278
- KLC2 (kinesin light chain 2): S351
- LATS1 (large tumor suppressor kinase 1): S464
- LSR (lipolysis stimulated lipoprotein receptor): S276; S337
- MACF1 (microtubule actin crosslinking factor 1): S2362
- METTL1 (methyltransferase 1, tRNA methylguanosine): S27
- MTHFD1 (methylenetetrahydrofolate dehydrogenase, cyclohydrolase and formyltetrahydrofolate synthetase 1): S490
- MTUS1 (microtubule associated scaffold protein 1): S199
- MYO1E (myosin IE): T935
- NDRG1 (N-myc downstream regulated 1): S249
- NDRG3 (NDRG family member 3): S244; T240
- NEK9 (NIMA related kinase 9): T333
- OFD1 (OFD1 centriole and centriolar satellite protein): S859
- P4HA1 (prolyl 4-hydroxylase subunit alpha 1): T364
- PAWR (pro-apoptotic WT1 regulator): S162; T163
- PHGDH (phosphoglycerate dehydrogenase): T78
- PLEKHG1 (pleckstrin homology and RhoGEF domain containing G1): S610
- PLS3 (plastin 3): S339
- PPP1R11 (protein phosphatase 1 regulatory inhibitor subunit 11): T102
- PPP1R12A (protein phosphatase 1 regulatory subunit 12A): T637
- PRDX2 (peroxiredoxin 2): S112
- PRRC2A (proline rich coiled-coil 2A): S761; S456; S457
- PRRC2B (proline rich coiled-coil 2B): S1132
- PUM1 (pumilio RNA binding family member 1): S683
- Q16637-4: S31
- RBM14 (RNA binding motif protein 14): S520
- RBM7 (RNA binding motif protein 7): S136
- RELCH (RAB11 binding and LisH domain, coiled-coil and HEAT repeat containing): S180
- RIC8A (RIC8 guanine nucleotide exchange factor A): T440
- RPL13 (ribosomal protein L13): S109
- RPL18A (ribosomal protein L18a): S123
- RREB1 (ras responsive element binding protein 1): S1167
- SERBP1 (SERPINE1 mRNA binding protein 1): S199
- SGPP1 (sphingosine-1-phosphate phosphatase 1): T114
- SHTN1 (shootin 1): S467
- SPEN (spen family transcriptional repressor): S1268
- SQSTM1 (sequestosome 1): S24
- SRSF10 (serine and arginine rich splicing factor 10): S133
- TNS1 (tensin 1): S621
- TRIT1 (tRNA isopentenyltransferase 1): S127
- TUFM (Tu translation elongation factor, mitochondrial): T107
- ZC3H14 (zinc finger CCCH-type containing 14): S290
